GO2000178 negative regulation of neural precursor cell proliferation
Homo sapiens, miEAA, miRWalk GO mature

microRNAs (15):
- hsa-let-7b-5p
- hsa-miR-1-3p
- hsa-miR-101-3p
- hsa-miR-103a-3p
- hsa-miR-124-3p
- hsa-miR-125b-5p
- hsa-miR-16-5p
- hsa-miR-192-5p
- hsa-miR-21-5p
- hsa-miR-215-5p
- hsa-miR-26b-5p
- hsa-miR-324-3p
- hsa-miR-378a-3p
- hsa-miR-7-5p
- hsa-miR-9-5p
